# Generalized Epilepsy with Febrile Seizures Plus, Type 5

Organism: Rattus norvegicus
Source: Rat Genome Database disease ontology annotations
Evidence codes: ISO sequence orthology

An idiopathic generalized epilepsy that has material basis in variation in the GABRD on chromosome 1p36.33.

Genes annotated directly (1):
- Gabrd (gamma-aminobutyric acid type A receptor subunit delta): ISO from ClinVar PMID:15115768 | susceptibility, ISO from OMIM

Identifier: DOID:9006930
Synonyms: EIG10; GABRD-related condition; GEFSP5; GEFS, Type 5; idiopathic generalized epilepsy 10
Parent terms: is a generalized epilepsy with febrile seizures plus
